Set: Dextrocardia
Species: Homo sapiens
Database: Enrichr library Rare Diseases GeneRIF Gene Lists
Set type: genes associated with a disease
Resource: https://www.ncbi.nlm.nih.gov/gene/about-generif

Genes (55):
ACTC1, AK7, BCOR, BMI1, CCDC39, CCDC40, CCNO, CFAP221, CFAP53, CFTR, CITED2, CTC1, DNAAF1, DNAAF11, DNAAF19, DNAAF2, DNAAF3, DNAAF4, DNAAF5, DNAH1, DNAH11, DNAH5, DNAH6, DNAH8, DNAI1,
DNAI2, DNAJB13, DNAL1, DPCD, DRC1, DRC2, DRC4, HES7, MBL2, MCIDAS, MEGF8, MT-ND1, MYH7, NME8, NOS2, NPHP4, ODAD1, ODAD2, ODAD3, ODAD4, PKD2, RPGR, RSPH1, RSPH3, RSPH4A,
RSPH9, SPAG1, TNNT2, ZIC3, ZMYND10
